# Horsepox virus HSPV014c (ankyrin repeats)

Organism: Homo sapiens
Source: Enrichr library Virus-Host PPI P-HIPSTer 2020
Set type: human proteins that interact, or are predicted to interact, with a virus or viral protein
Resource: http://phipster.org/

Genes (381):
A8MQB9, A8MYG8, ABTB1, ABTB2, ABTB3, ACAP1, ACAP2, ACAP3, ACBD6, ADAP1, AGAP1, AGAP11, AGAP2, AGAP3, AGAP4, AGAP5, AGAP6, AGAP7P, AKT1, ANK1, ANK2, ANK3, ANKAR, ANKDD1A, ANKDD1B,
ANKEF1, ANKFN1, ANKFY1, ANKHD1, ANKIB1, ANKK1, ANKLE1, ANKLE2, ANKMY1, ANKMY2, ANKRA2, ANKRD1, ANKRD10, ANKRD11, ANKRD12, ANKRD13A, ANKRD13B, ANKRD13C, ANKRD16, ANKRD17, ANKRD18A, ANKRD18B, ANKRD19P, ANKRD2, ANKRD20A1,
ANKRD20A2P, ANKRD20A3P, ANKRD20A4P, ANKRD20A5P, ANKRD20A8P, ANKRD22, ANKRD23, ANKRD24, ANKRD26, ANKRD26P1, ANKRD27, ANKRD28, ANKRD29, ANKRD30A, ANKRD30B, ANKRD30BL, ANKRD31, ANKRD33, ANKRD33B, ANKRD34A, ANKRD34B, ANKRD34C, ANKRD35, ANKRD36, ANKRD36B,
ANKRD36C, ANKRD37, ANKRD39, ANKRD40, ANKRD42, ANKRD44, ANKRD45, ANKRD46, ANKRD49, ANKRD50, ANKRD52, ANKRD53, ANKRD54, ANKRD55, ANKRD6, ANKRD60, ANKRD61, ANKRD62, ANKRD63, ANKRD65, ANKRD66, ANKRD7, ANKRD9, ANKS1A, ANKS1B,
ANKS3, ANKS4B, ANKS6, ANKZF1, APP, ARAP1, ARAP3, ARHGEF28, ASAP1, ASAP3, ASB1, ASB10, ASB11, ASB12, ASB13, ASB14, ASB15, ASB16, ASB18, ASB2, ASB3, ASB4, ASB5, ASB6, ASB7,
ASB8, ASB9, ASPG, ASZ1, AURKA, AURKC, BANK1, BARD1, BCL3, BCOR, BCORL1, BRCA1, CAMTA1, CAMTA2, CASKIN1, CASKIN2, CASP1, CASP14, CASP2, CASP3, CASP4, CASP5, CASP7, CASP8, CASP9,
CCDC144A, CCDC144CP, CCDC87, CDC42BPG, CDK1, CDK11A, CDK11B, CDK2, CDK4, CDK6, CDK9, CDKL3, CDKN2A, CDKN2B, CDKN2C, CDKN2D, CILK1, CLIP3, CLIP4, CLK1, CLPB, CSNK1A1, CSNK1D, CSNK2A1, CTTNBP2,
DAPK1, DAPK3, DDR2, DGKI, DGKZ, DYRK2, DZANK1, EGFR, EHMT1, EHMT2, ELK3, EP300, ERBB2, ERBB3, ERBB4, ERF, ESPN, ESPNL, ESR1, ETV5, FANK1, FEM1A, FEM1B, FEM1C, FN1,
FYN, GABPB1, GABPB2, GIT2, GLS, GLS2, GPANK1, GRB2, GRK1, GRK5, GSK3A, GSK3B, HACE1, HECTD1, HIPK4, HSPA4, IBTK, ILK, INVS, KANK1, KANK2, KANK3, KANK4, KIDINS220, LIMS2,
LRRK1, LRRK2, MAP3K1, MAP4K1, MAPK1, MAPK12, MAPK14, MAPK15, MAPK3, MAPK4, MAPK7, MAPK8, MAST3, MELK, MIB1, MIB2, MPHOSPH8, MTPN, MYO16, NFKB1, NFKB2, NFKBIA, NFKBIB, NFKBID, NFKBIE,
NFKBIL1, NFKBIZ, NIM1K, NLK, NOTCH1, NOTCH2, NOTCH3, NOTCH4, NRARP, NUAK1, NUDT12, OSBPL1A, OSTF1, PAK1, PAK2, PAK3, PAK4, PDPK1, PHKG1, PHKG2, PLA2G6, PLK1, PLK2, PNCK, POTEA,
POTEB, POTEB2, POTEC, POTED, POTEE, POTEF, POTEG, POTEH, POTEI, POTEJ, POTEM, PPP1CA, PPP1CB, PPP1CC, PPP1R12A, PPP1R12B, PPP1R12C, PPP1R13B, PPP1R16A, PPP1R16B, PPP1R27, PPP2CA, PRICKLE1, PRICKLE2, PRKAA1,
PRKACA, PRKACB, PRKACG, PRKCA, PRKCD, PRKCH, PRKCI, PRKCQ, PRKG2, PRKY, PSKH1, PSMC1, PSMD10, Q5SRD3, Q5T2P9, RAI14, RB1, RBPJ, REL, RELA, RELB, RIPK4, RNASEL, RPL24, RPS3,
RPS6KA4, SBK2, SHANK1, SHANK3, SLF1, SMAP2, SNCAIP, SOWAHB, SOWAHC, SOWAHD, SRC, STAT1, STAT3, STK24, STK25, STK33, SUMO2, TANC1, TANC2, TEX14, TNKS, TNKS2, TNNI3K, TONSL, TP53,
TRANK1, TRIM28, TRPA1, TRPC1, TRPC4, TRPC5, TRPC6, TRPC7, TRPV2, TRPV5, TRPV6, TUBA1A, TUBA1B, TUBA1C, TUBA3C, TUBA3E, TUBA4B, TUBA8, TUBB, TUBB2A, TUBB2B, TUBB4A, TUBB4B, TUBB6, TUBB8,
UACA, UBC, UBD, USH1G, ZDHHC13, ZDHHC17
